Organism: Homo sapiens
Source: miEAA, miRTarBase mature

microRNAs (1):
hsa-miR-24-3p

microRNA set: MRPL27
